GO0018894 dibenzo p dioxin metabolic process
Homo sapiens, miEAA, miRWalk GO mature

microRNAs (7):
hsa-miR-125a-5p, hsa-miR-335-5p, hsa-let-7b-5p, hsa-miR-19b-3p, hsa-miR-98-5p, hsa-miR-106a-5p, hsa-let-7f-5p
